# regulation of T cell migration

Organism: Xenopus tropicalis
Source: Gene Ontology annotations
Aspect: biological process
Evidence codes: ISS sequence or structural similarity

Any process that modulates the frequency, rate or extent of T cell migration.

Genes annotated directly (1):
- spns2 (spinster homolog 2): acts upstream of or within, ISS

Further genes annotated to more specific terms (4):
dock8, oxsr1, stk39, tnfrsf14

Identifier: GO:2000404
Synonyms: regulation of T lymphocyte migration; regulation of T-cell migration; regulation of T-lymphocyte migration
Parent terms: is a regulation of lymphocyte migration
Regulates: regulates T cell migration
Child terms with annotated genes: regulation of T cell chemotaxis (2); positive regulation of T cell migration (4)
